Organism: Homo sapiens
Source: Probes & Drugs

Targets (10):
- ALDH1A1 (aldehyde dehydrogenase 1 family member A1): biochemical pActivity 4.42
- CYP1A2 (cytochrome P450 family 1 subfamily A member 2): biochemical pActivity 6.15
- CYP2C19 (cytochrome P450 family 2 subfamily C member 19): biochemical pActivity 5.85
- CYP2C9 (cytochrome P450 family 2 subfamily C member 9): biochemical pActivity 5.6
- CYP2D6 (cytochrome P450 family 2 subfamily D member 6 (gene/pseudogene)): biochemical pActivity 5.9
- CYP3A4 (cytochrome P450 family 3 subfamily A member 4): biochemical pActivity 5.35
- KMT2A (lysine methyltransferase 2A): biochemical pActivity 4.75
- MAPT (microtubule associated protein tau): biochemical pActivity 5.75
- MEN1 (menin 1): biochemical pActivity 4.75
- RORC (RAR related orphan receptor C): biochemical pActivity 5.1

Compound: WAY-383564
